Gene set: macrocephaly
Species: Homo sapiens
Database: Harmonizome dataset HPO Gene-Disease Associations
Description: Occipitofrontal (head) circumference greater than 97th centile compared to appropriate, age matched, sex-matched normal standards. Alternatively, a apparently increased size of the cranium. (Human Phenotype Ontology, HP_0000256)
Link: http://compbio.charite.de/hpoweb/showterm?id=HP:0000256
Set type: phenotype
Association: gene-phenotype associations by mapping disease genes to disease phenotypes
Measurement: association by data aggregation

Genes (252):
ABCC9, ACAN, ADK, AGGF1, AKT1, AKT3, AMER1, ANKH, ANTXR2, AP1S2, ARL6, ARSB, ASPA, B3GALNT2, B3GLCT, B3GNT1, B4GALT1, B4GALT7, BBS1, BBS10, BBS12, BBS2, BBS4, BBS5, BBS7,
BBS9, BMP2, BRAF, BRWD3, C12orf57, CC2D2A, CCDC22, CCND2, CDKN1C, CEP290, CHRNA7, CLCN7, COL2A1, COL4A1, CRPPA, CUL4B, D2HGDH, DHCR24, DIS3L2, DLL3, DNMT3B, DOCK6, DYNC2H1, DYNC2I1, DYNC2I2,
EFEMP2, EIF2B1, EIF2B2, EIF2B3, EIF2B4, EIF2B5, ERF, ETFA, ETFB, ETFDH, EZH2, FAM111A, FAM20A, FBN1, FGFR2, FGFR3, FH, FKRP, FKTN, FMR1, FOXRED1, GCDH, GFAP, GJA1, GLI3,
GNAI3, GNAQ, GNAS, GPC3, GPC4, GRIA3, GUSB, H19, HDAC4, HDAC6, HEPACAM, HES7, HEXB, HOXD13, HRAS, HSD17B4, HSPG2, HUWE1, IDS, IDUA, IFT27, IFT43, IFT80, IGBP1, IHH,
INPP5E, INPPL1, ITCH, KCNJ1, KCNJ8, KCNQ1OT1, KDM5C, KIF22, KIF7, KLLN, KRAS, L1CAM, L2HGDH, LAMB1, LARGE1, LBR, LFNG, LRP2, LRP4, LRP5, LZTFL1, MAN2B1, MAP2K1, MAP2K2, MECP2,
MED12, MESP2, MGAT2, MKKS, MKS1, MLC1, MOCS1, MOCS2, MPDZ, MTM1, MYH8, NDUFA1, NDUFA11, NDUFAF1, NDUFAF2, NDUFAF3, NDUFAF4, NDUFAF5, NDUFB3, NDUFB9, NDUFS1, NDUFS2, NDUFS3, NDUFS4, NDUFS6,
NDUFV1, NDUFV2, NF1, NFIX, NLRP3, NOTCH2, NRAS, NSD1, NUBPL, OFD1, OPHN1, PDSS1, PEX1, PEX10, PEX11B, PEX12, PEX13, PEX14, PEX16, PEX19, PEX2, PEX26, PEX3, PEX5, PEX6,
PHF6, PIGA, PIGN, PIGT, PIK3CA, PIK3R2, PITX1, PLCB4, PLG, POC1A, POLE, POMGNT1, POMGNT2, POMK, POMT1, POMT2, PTCH1, PTCH2, PTDSS1, PTEN, PTHLH, RAB39B, RIT1, RNF135, ROR2,
RPGRIP1L, RUNX2, RXYLT1, SDHB, SDHC, SDHD, SEC23A, SERPINH1, SH2B1, SHANK3, SHOC2, SIM1, SLC25A1, SLC26A2, SLC29A3, SLC2A10, SLC35D1, SMARCB1, SNX10, SOS1, SOST, SOX9, SPRED1, STRADA, SUFU,
SUMF1, SYN1, TBC1D7, TBX6, TCF12, TCIRG1, THRA, TMCO1, TMEM216, TMEM67, TNFRSF11B, TNFSF11, TRIM32, TRIM37, TRIP11, TTC8, UBE2A, UPF3B, WASHC5, WDPCP, WDR35, WNT5A, XYLT1, ZBTB20, ZBTB24,
ZDHHC9, ZNF469
